Organism: Homo sapiens
Source: miEAA, GO Annotations indirect mature

microRNAs (515):
hsa-let-7a-5p, hsa-let-7b-5p, hsa-let-7c-5p, hsa-miR-1-3p, hsa-miR-1-5p, hsa-miR-100-5p, hsa-miR-103a-2-5p, hsa-miR-103a-3p, hsa-miR-106a-5p, hsa-miR-106b-3p, hsa-miR-106b-5p, hsa-miR-107, hsa-miR-10a-5p, hsa-miR-10b-5p, hsa-miR-1178-5p, hsa-miR-1180-3p, hsa-miR-1182, hsa-miR-1183, hsa-miR-1184, hsa-miR-1185-5p, hsa-miR-1205, hsa-miR-122-5p, hsa-miR-1226-3p, hsa-miR-1228-3p, hsa-miR-1231,
hsa-miR-1237-3p, hsa-miR-1237-5p, hsa-miR-124-3p, hsa-miR-1248, hsa-miR-1249-5p, hsa-miR-1252-3p, hsa-miR-1253, hsa-miR-1258, hsa-miR-125a-5p, hsa-miR-125b-5p, hsa-miR-126-3p, hsa-miR-1260a, hsa-miR-1260b, hsa-miR-1266-3p, hsa-miR-1266-5p, hsa-miR-1273h-5p, hsa-miR-1275, hsa-miR-128-3p, hsa-miR-1284, hsa-miR-129-5p, hsa-miR-1299, hsa-miR-1302, hsa-miR-1304-5p, hsa-miR-130a-3p, hsa-miR-130b-3p,
hsa-miR-132-3p, hsa-miR-133a-3p, hsa-miR-1343-5p, hsa-miR-135a-5p, hsa-miR-136-5p, hsa-miR-138-1-3p, hsa-miR-139-5p, hsa-miR-140-3p, hsa-miR-141-3p, hsa-miR-143-3p, hsa-miR-144-3p, hsa-miR-1468-3p, hsa-miR-1470, hsa-miR-147a, hsa-miR-148a-3p, hsa-miR-148b-3p, hsa-miR-149-3p, hsa-miR-149-5p, hsa-miR-152-3p, hsa-miR-153-3p, hsa-miR-155-5p, hsa-miR-15a-3p, hsa-miR-15a-5p, hsa-miR-15b-5p, hsa-miR-16-1-3p,
hsa-miR-16-5p, hsa-miR-17-5p, hsa-miR-181a-5p, hsa-miR-181b-5p, hsa-miR-181c-5p, hsa-miR-181d-5p, hsa-miR-182-5p, hsa-miR-1825, hsa-miR-183-5p, hsa-miR-184, hsa-miR-186-5p, hsa-miR-187-3p, hsa-miR-188-3p, hsa-miR-18a-5p, hsa-miR-190b-5p, hsa-miR-1914-3p, hsa-miR-1915-3p, hsa-miR-192-5p, hsa-miR-193a-5p, hsa-miR-193b-3p, hsa-miR-195-5p, hsa-miR-196b-5p, hsa-miR-198, hsa-miR-199a-5p, hsa-miR-199b-5p,
hsa-miR-19a-3p, hsa-miR-19b-3p, hsa-miR-200b-3p, hsa-miR-200c-3p, hsa-miR-203a-3p, hsa-miR-204-3p, hsa-miR-204-5p, hsa-miR-205-5p, hsa-miR-206, hsa-miR-20a-5p, hsa-miR-20b-5p, hsa-miR-21-5p, hsa-miR-210-3p, hsa-miR-211-5p, hsa-miR-2110, hsa-miR-2114-5p, hsa-miR-212-3p, hsa-miR-215-5p, hsa-miR-216a-3p, hsa-miR-216b-5p, hsa-miR-217-5p, hsa-miR-218-5p, hsa-miR-22-3p, hsa-miR-221-3p, hsa-miR-222-3p,
hsa-miR-224-5p, hsa-miR-23b-3p, hsa-miR-24-2-5p, hsa-miR-24-3p, hsa-miR-2467-5p, hsa-miR-2681-3p, hsa-miR-26a-1-3p, hsa-miR-26a-5p, hsa-miR-26b-5p, hsa-miR-27a-3p, hsa-miR-27a-5p, hsa-miR-27b-3p, hsa-miR-296-3p, hsa-miR-29a-3p, hsa-miR-29b-3p, hsa-miR-29c-3p, hsa-miR-301a-3p, hsa-miR-301b-3p, hsa-miR-302d-3p, hsa-miR-3065-3p, hsa-miR-30a-5p, hsa-miR-30b-3p, hsa-miR-30b-5p, hsa-miR-30c-1-3p, hsa-miR-30c-2-3p,
hsa-miR-30d-5p, hsa-miR-3124-3p, hsa-miR-3127-5p, hsa-miR-3148, hsa-miR-3150b-3p, hsa-miR-3151-5p, hsa-miR-3152-3p, hsa-miR-3152-5p, hsa-miR-3153, hsa-miR-3158-5p, hsa-miR-3160-3p, hsa-miR-3162-3p, hsa-miR-3163, hsa-miR-3173-3p, hsa-miR-3179, hsa-miR-3180, hsa-miR-3180-3p, hsa-miR-3183, hsa-miR-3184-5p, hsa-miR-3188, hsa-miR-3190-3p, hsa-miR-3196, hsa-miR-3202, hsa-miR-324-5p, hsa-miR-326,
hsa-miR-329-3p, hsa-miR-331-3p, hsa-miR-335-3p, hsa-miR-335-5p, hsa-miR-337-3p, hsa-miR-33b-5p, hsa-miR-342-3p, hsa-miR-34a-3p, hsa-miR-34a-5p, hsa-miR-34b-3p, hsa-miR-34b-5p, hsa-miR-34c-5p, hsa-miR-3529-5p, hsa-miR-3605-5p, hsa-miR-3614-5p, hsa-miR-3617-3p, hsa-miR-362-3p, hsa-miR-3621, hsa-miR-3622b-5p, hsa-miR-363-5p, hsa-miR-3649, hsa-miR-3655, hsa-miR-365a-3p, hsa-miR-365a-5p, hsa-miR-365b-5p,
hsa-miR-3660, hsa-miR-3666, hsa-miR-3667-3p, hsa-miR-3667-5p, hsa-miR-3670, hsa-miR-3671, hsa-miR-3675-3p, hsa-miR-3679-5p, hsa-miR-3681-3p, hsa-miR-3688-3p, hsa-miR-3689a-3p, hsa-miR-3689b-3p, hsa-miR-3689c, hsa-miR-3689d, hsa-miR-372-3p, hsa-miR-374b-3p, hsa-miR-375-3p, hsa-miR-376c-3p, hsa-miR-377-3p, hsa-miR-377-5p, hsa-miR-379-5p, hsa-miR-383-3p, hsa-miR-3909, hsa-miR-3911, hsa-miR-3918,
hsa-miR-3929, hsa-miR-3975, hsa-miR-412-3p, hsa-miR-421, hsa-miR-423-5p, hsa-miR-4253, hsa-miR-4267, hsa-miR-4271, hsa-miR-4274, hsa-miR-4287, hsa-miR-4288, hsa-miR-429, hsa-miR-4290, hsa-miR-4292, hsa-miR-4293, hsa-miR-4295, hsa-miR-4298, hsa-miR-4308, hsa-miR-4310, hsa-miR-4318, hsa-miR-4319, hsa-miR-4325, hsa-miR-4424, hsa-miR-4425, hsa-miR-4428,
hsa-miR-4433a-5p, hsa-miR-4447, hsa-miR-4451, hsa-miR-4464, hsa-miR-4469, hsa-miR-4472, hsa-miR-4478, hsa-miR-448, hsa-miR-4485-5p, hsa-miR-4487, hsa-miR-4488, hsa-miR-4491, hsa-miR-449a, hsa-miR-449b-5p, hsa-miR-450a-1-3p, hsa-miR-450b-3p, hsa-miR-4518, hsa-miR-4519, hsa-miR-451a, hsa-miR-452-5p, hsa-miR-4524a-5p, hsa-miR-4524b-3p, hsa-miR-4524b-5p, hsa-miR-4525, hsa-miR-4526,
hsa-miR-4528, hsa-miR-4533, hsa-miR-4536-5p, hsa-miR-454-3p, hsa-miR-4645-3p, hsa-miR-4646-5p, hsa-miR-4650-3p, hsa-miR-4651, hsa-miR-4652-5p, hsa-miR-4657, hsa-miR-4659a-3p, hsa-miR-4659b-3p, hsa-miR-4662a-5p, hsa-miR-4663, hsa-miR-4665-5p, hsa-miR-4667-3p, hsa-miR-4668-5p, hsa-miR-4682, hsa-miR-4685-3p, hsa-miR-4685-5p, hsa-miR-4693-5p, hsa-miR-4695-5p, hsa-miR-4697-5p, hsa-miR-4716-3p, hsa-miR-4723-3p,
hsa-miR-4723-5p, hsa-miR-4725-3p, hsa-miR-4728-3p, hsa-miR-4728-5p, hsa-miR-4733-3p, hsa-miR-4735-5p, hsa-miR-4747-5p, hsa-miR-4748, hsa-miR-4761-3p, hsa-miR-4762-5p, hsa-miR-4768-3p, hsa-miR-4768-5p, hsa-miR-4784, hsa-miR-4795-5p, hsa-miR-4796-3p, hsa-miR-4797-5p, hsa-miR-4799-5p, hsa-miR-483-3p, hsa-miR-484, hsa-miR-485-5p, hsa-miR-490-5p, hsa-miR-491-5p, hsa-miR-494-3p, hsa-miR-497-5p, hsa-miR-5009-3p,
hsa-miR-5010-3p, hsa-miR-5010-5p, hsa-miR-503-5p, hsa-miR-504-5p, hsa-miR-505-3p, hsa-miR-5087, hsa-miR-5088-3p, hsa-miR-5089-5p, hsa-miR-5093, hsa-miR-511-5p, hsa-miR-513a-5p, hsa-miR-5186, hsa-miR-518e-3p, hsa-miR-5194, hsa-miR-5196-5p, hsa-miR-519a-3p, hsa-miR-519b-3p, hsa-miR-519c-3p, hsa-miR-519d-3p, hsa-miR-520f-5p, hsa-miR-526b-3p, hsa-miR-548ag, hsa-miR-548ai, hsa-miR-548aj-5p, hsa-miR-548ao-3p,
hsa-miR-548aw, hsa-miR-548ba, hsa-miR-548c-3p, hsa-miR-548f-5p, hsa-miR-548g-5p, hsa-miR-548x-5p, hsa-miR-551b-5p, hsa-miR-558, hsa-miR-5581-3p, hsa-miR-5588-3p, hsa-miR-5690, hsa-miR-5693, hsa-miR-5698, hsa-miR-570-5p, hsa-miR-580-3p, hsa-miR-589-3p, hsa-miR-590-5p, hsa-miR-600, hsa-miR-604, hsa-miR-605-5p, hsa-miR-607, hsa-miR-6075, hsa-miR-6079, hsa-miR-608, hsa-miR-6086,
hsa-miR-6124, hsa-miR-6128, hsa-miR-613, hsa-miR-6134, hsa-miR-615-3p, hsa-miR-615-5p, hsa-miR-625-3p, hsa-miR-625-5p, hsa-miR-630, hsa-miR-632, hsa-miR-644a, hsa-miR-646, hsa-miR-647, hsa-miR-6499-3p, hsa-miR-6508-5p, hsa-miR-651-3p, hsa-miR-6511a-3p, hsa-miR-6511b-3p, hsa-miR-6513-5p, hsa-miR-652-3p, hsa-miR-655-5p, hsa-miR-656-3p, hsa-miR-671-5p, hsa-miR-6728-5p, hsa-miR-6732-5p,
hsa-miR-6733-5p, hsa-miR-6734-3p, hsa-miR-6734-5p, hsa-miR-6738-5p, hsa-miR-6739-5p, hsa-miR-6740-3p, hsa-miR-6742-5p, hsa-miR-6745, hsa-miR-6749-3p, hsa-miR-675-5p, hsa-miR-6752-3p, hsa-miR-6753-5p, hsa-miR-6754-3p, hsa-miR-6758-5p, hsa-miR-676-5p, hsa-miR-6760-3p, hsa-miR-6761-5p, hsa-miR-6762-3p, hsa-miR-6765-5p, hsa-miR-6769b-3p, hsa-miR-6770-5p, hsa-miR-6778-3p, hsa-miR-6779-5p, hsa-miR-6780a-5p, hsa-miR-6780b-5p,
hsa-miR-6782-5p, hsa-miR-6785-5p, hsa-miR-6788-5p, hsa-miR-6791-3p, hsa-miR-6791-5p, hsa-miR-6794-5p, hsa-miR-6796-5p, hsa-miR-6797-5p, hsa-miR-6799-5p, hsa-miR-6800-3p, hsa-miR-6801-3p, hsa-miR-6809-3p, hsa-miR-6810-3p, hsa-miR-6816-5p, hsa-miR-6817-3p, hsa-miR-6818-5p, hsa-miR-6823-5p, hsa-miR-6825-5p, hsa-miR-6827-5p, hsa-miR-6828-5p, hsa-miR-6829-3p, hsa-miR-6832-5p, hsa-miR-6833-3p, hsa-miR-6833-5p, hsa-miR-6835-3p,
hsa-miR-6835-5p, hsa-miR-6836-3p, hsa-miR-6837-3p, hsa-miR-6837-5p, hsa-miR-6845-3p, hsa-miR-6846-5p, hsa-miR-6848-5p, hsa-miR-6851-5p, hsa-miR-6852-3p, hsa-miR-6856-5p, hsa-miR-6859-3p, hsa-miR-6861-3p, hsa-miR-6862-5p, hsa-miR-6867-3p, hsa-miR-6868-3p, hsa-miR-6870-5p, hsa-miR-6871-5p, hsa-miR-6872-3p, hsa-miR-6873-3p, hsa-miR-6875-3p, hsa-miR-6883-5p, hsa-miR-6884-5p, hsa-miR-6887-3p, hsa-miR-6888-5p, hsa-miR-6891-5p,
hsa-miR-7-5p, hsa-miR-708-3p, hsa-miR-708-5p, hsa-miR-7106-5p, hsa-miR-7110-3p, hsa-miR-7111-5p, hsa-miR-7112-5p, hsa-miR-7113-3p, hsa-miR-7113-5p, hsa-miR-7152-3p, hsa-miR-7156-3p, hsa-miR-7157-5p, hsa-miR-7159-5p, hsa-miR-7160-5p, hsa-miR-7162-3p, hsa-miR-744-5p, hsa-miR-760, hsa-miR-769-3p, hsa-miR-7704, hsa-miR-7706, hsa-miR-7844-5p, hsa-miR-7977, hsa-miR-8066, hsa-miR-8067, hsa-miR-8077,
hsa-miR-8485, hsa-miR-873-5p, hsa-miR-875-3p, hsa-miR-877-3p, hsa-miR-887-5p, hsa-miR-892a, hsa-miR-9-5p, hsa-miR-92a-1-5p, hsa-miR-92a-2-5p, hsa-miR-93-5p, hsa-miR-933, hsa-miR-939-5p, hsa-miR-96-5p, hsa-miR-98-5p, hsa-miR-99a-5p

microRNA set: negative regulation of apoptotic signaling pathway (GO:2001234)
